Transcription factor: NKX2-5 (NK2 homeobox 5)
Species: Homo sapiens
Database: ChEA3 tissue library, innate immunity
Content: genes co-expressed with the factor in samples of this tissue

Co-expressed genes (300):
PITX2, HOXC8, PAPPA, GPR87, FOXC2, KRT8, MYL7, TEK, NID2, KRT18, GKN1, TRABD2B, FOXL1, ARSI, ACTA2, DSC3, EGFLAM, HOXB9, TYRP1, HAND1, TSPAN8, GATA4, GDF6, TAGLN, MYOCD,
HMGA2, NPNT, HAPLN1, AADAC, HSPB8, NPPB, KRT7, HOXD10, GDF2, CPA4, SLCO2A1, ACTG2, BNC1, RP11-64D22.5, CPZ, KRT19, PRSS35, HOXD9, LRRN4, NNMT, PEAR1, SERPINH1, WNT2, MYL3, GATA6,
CNN1, IGF2, TBX3, TMEM200A, SOX17, PXDN, MYOZ2, MAGEA2B, TFPI2, JPH2, PHLDB2, LUM, KDELR3, CCN1, LMCD1, COLEC10, ADGRG6, FBLIM1, KISS1, ADAMTS19, FRMD6, MFGE8, CREB3L1, FSHR, DSP,
BDKRB1, ADGRL4, MAB21L2, SLC22A3, AQP1, MYH6, ITGA1, RGS5, LOX, CCN4, CTHRC1, ADAMTS12, ANXA10, AADACP1, CHSY3, MYRF, KDR, ACTC1, HOXC6, MAGEA2, GPX8, SOD3, DKK1, TBX2, DLC1,
IGFBP7, COL18A1, NTF3, TMIGD3, SSTR1, GPC6, SERTM2, ITGA2, HOXC9, CDH5, FKBP10, CT62, ZSWIM5P3, BMP4, EVA1A, HOXD13, FOXD1, TRIM55, MYL9, FDCSP, PARVA, SERPINE1, PRKCA, ODAM, CCN2,
AC074290.1, CCDC80, TMPRSS11E, IL33, AC037482.2, LCN1, TNP1, RP11-502M1.1, TULP3P1, MARK2P10, RP11-56P9.6, RP11-378N18.1, SLC17A1, OR10Z1, ELL2P3, SMCP, VDAC1P13, RP11-234P3.4, AC090954.5, RP11-489M13.2, RP11-560A7.1, NCBP2L, LARP1BP1, PPATP2, HMGN1P17,
DSTNP4, OR51E1, AP000860.2, RP11-876F14.2, MTND4P5, TTC4P1, CHRM2, RP11-490P13.2, RP11-278J20.2, BOD1P1, THSD1, NRK, MTND6P20, HAND2, THAP12P6, ADAM21P1, RP1-281E18.1, IGLC4, ROR2, RP11-160K17.1, OR5M9, RP11-1058G23.1, RP11-32B5.2, USP17L20, OR8K4P,
RBMY1A1, OR7E43P, RP11-331O9.2, CTD-2183H9.7, RP11-432M8.15, RP11-68E19.1, OR13C9, RPL37P25, CTB-14A14.1, RPS29P24, DEFB108E, KRT19P6, RPL7AP69, ABT1P1, AP006294.2, CTC-327F10.1, OR2B4P, USP17L18, AC004231.7, RPL21P12, TPM1, TMEM26, MFAP2, MAGEA3, CYB5AP5,
PGLYRP3, KRT18P66, SNRPGP20, OR52E2, MTND1P4, RPL29P19, RAC1P8, ADAMTS1, MTCO3P18, LRRC3C, CTD-3057O21.1, TBX18, RP11-844G16.1, RP11-545J16.1, LRRC4, MSRB3, AC000362.1, XXYAC-YM21GA2.1, SNRPGP1, MTND1P31, MTND6P25, SMPX, RPS19P6, MTCYBP4, AC008173.1,
RP11-483E23.5, AC006133.3, AJUBA, RP11-51L5.4, ANO2, RP4-640E24.1, CCL13, OR1L6, PTHLH, CAVIN1, S100B, AC069157.1, VTN, VEGFC, IL11, RSPO3, ARSFP1, RP11-415I12.2, OR5V1, KRTAP13-5P, SEMA4C, RBMY1E, SYDE1, KNOP1P2, MUC7,
RP11-397K18.1, MIX23P2, PHB1P14, NMBR, MTCO3P28, MYCT1, TBX15, OR5AL2P, OR5M7P, FLT1, KRT8P8, MXRA8, ITGB1BP2, OR4C15, LAYN, RP11-1166P10.6, RP1-20N18.4, MGARP, ADIPOR1P1, MFAP5, SERPINE3, KRTAP2-3, PRR20C, OR2W1, WNT6,
RP11-20I6.1, RP11-48L13.1, RP1-223D17.1, ANKRD1, MEST, IL6ST, RP11-500M10.1, CFAP144P1, RP11-192B18.1, ITIH2, MMP28, SHC1, RP11-170L9.1, ABCG8, CTD-2007F2.1, SRPX2, ARF4, PHOX2A, CDH11, CD248, DAB2, TGFB1I1, OR2B3, RP11-253M7.3, ITGB6
